microRNA set: GUGGGUG
Species: Homo sapiens
Database: miEAA, miRBase Seed family mature

microRNAs (1):
hsa-miR-6748-5p
